MGI Mammalian Phenotype 2017
Organism: Mus musculus
Source: Enrichr
Each entry lists genes associated with a phenotype.

## MP:0004605 abnormal vertebral lamina morphology
Genes: Mesp2, Twsg1, Rpl38

## MP:0004612 fusion of vertebral bodies
Genes: Hes7, Tbx1, Plxnd1, Nrarp, Tbx6, Bmp7, Noto

## MP:0004614 caudal vertebral transformation
Genes: Hotair, THUMPD3-AS1, Sytl1, Rpl38, Hoxd9, Hoxc10

## MP:0004621 lumbar vertebral fusion
Genes: Mesp2, Dmrt2, Ndc1, Axin1, Smarcad1, Nrarp, Tacc3, Gnai3

## MP:0004626 vertebral compression
Genes: Pax1, Fgfr3, Dll3

## MP:0004627 abnormal trochanter morphology
Genes: Stac3, Gsc, Mstn, Tgfbr3, Hoxc10

## MP:0004628 Deiters cell degeneration
Genes: Kcnma1, Ercc6, Usp53

## MP:0004631 abnormal auditory cortex morphology
Genes: Arhgap33, Chrm1, Atp2b2, Tuba1a

## MP:0004632 abnormal cochlear OHC efferent innervation pattern
Genes: Gabrb3, Gabrb2, Psap, Gabra5, Gfi1, Slitrk6, Fgfr3

## MP:0004633 abnormal cochlear IHC efferent innervation pattern
Genes: Psap, Slitrk6, Slc17a8, Cacna1d

## MP:0004639 fused metacarpal bones
Genes: Hotair, Sall1, Grem1, Lrp4

## MP:0004642 fused metatarsal bones
Genes: Zeb1, Smoc1, Zic2, Fmn1, Lrp4, Bmpr1b

## MP:0004646 decreased cervical vertebrae number
Genes: Setd5, Frmd5, Entpd1, Cyp4b1, Map3k10, Lamc3, Btbd9, Arl8b

## MP:0004648 decreased thoracic vertebrae number
Genes: Arl4d, Dusp4, Greb1, Kat6a, Fgfr1, Mllt3, Tgm6

## MP:0004650 increased lumbar vertebrae number
Genes: Gdf11, Rpl24, Hoxd11

## MP:0004652 small caudal vertebrae
Genes: Lrp6, Ror2, Rpl38, Pax1, Fgfr3, Phex

## MP:0004653 absent caudal vertebrae
Genes: Acan, Lfng, THUMPD3-AS1, Tacc3, Rpl38, Sp8, Pcsk5

## MP:0004656 absent sacral vertebrae
Genes: Gdf11, Wnt3a, Pcsk5

## MP:0004657 small sacral vertebrae
Genes: THUMPD3-AS1, Cpap, Chuk

## MP:0004659 abnormal odontoid process morphology
Genes: Tbx15, T, Hoxd3, Mtf2, Hoxd4, Nkx3-2

## MP:0004664 delayed inner ear development
Genes: Duox2, Tpo, Pax8, Igf1, Gata3

## MP:0004666 absent stapedial artery
Genes: Dlx1, Dlx2, Pax8, Hoxa2

## MP:0004667 vertebral body hypoplasia
Genes: Col2a1, Ror2, Nkx3-2

## MP:0004669 enlarged vertebral body
Genes: Col2a1, Tbx6, Fgfr3

## MP:0004670 small vertebral body
Genes: Pth, Mycn, Foxc1, Bmper, Chrd, Pax1, Tbx6

## MP:0004673 splayed ribs
Genes: Pthlh, Npr2, Dll3, Tfap2a

## MP:0004674 thin ribs
Genes: Postn, Col1a1, Ryr1, Chsy1, Cacna1s, Sc5d, Flnb, Trps1

## MP:0004675 rib fractures
Genes: Lmna, Smpd3, Col1a1

## MP:0004677 truncated ribs
Genes: Dmrt2, Ttc21b, Mdfi

## MP:0004679 xiphoid process foramen
Genes: Gsk3b, Zbtb16, Hoxc4, Bmp7

## MP:0004683 absent intervertebral disk
Genes: Col2a1, Mesp2, KIAA1217, Flnb, Gli2, Nkx3-2, Tbx18

## MP:0004685 calcified intervertebral disk
Genes: Npr3, Ank, Bmal1

## MP:0004687 split vertebrae
Genes: Asxl2, Pax1, Grhl3

## MP:0004692 small pubis
Genes: Bmper, Alx4, Sox9

## MP:0004694 absent patella
Genes: Lmx1b, Zbtb16, Fstl1, Pcsk5

## MP:0004695 increased length of long bones
Genes: Socs2, Ccn3, Npr3, Fbn1

## MP:0004697 abnormal thyroid follicular cell morphology
Genes: Ap1g1, Tpo, Cav1, Pten

## MP:0004702 increased circulating insulin-like growth factor I level
Genes: Ncoa3, Il1r1, Wfs1, Npy2r, Lif, Pyy

## MP:0004706 short vertebral body
Genes: Col1a1, Hgs, Lasp1, Cacna2d2, Fgfr3

## MP:0004708 short lumbar vertebrae
Genes: Col2a1, Cpap, Ror2, Fgfr3

